plts-LFQ-tg1+4 only-common
Homo sapiens, Enrichr library Enrichr Users Contributed Lists 2020

Set type: gene lists contributed by users
Resource: https://maayanlab.cloud/Enrichr

Genes (86):
LRRC32 IFIT1 NCK2 MYH4 MATN3 NCLN SEC24B SLAIN2 LAMTOR4 PDCL3 ARAP1 NDUFA10 MYOZ1 F11R CAPN5 CASQ1 CPQ C9 DBI PDCD6 IL2RA FCN1 TNNI2 BRD3 PANX1
MYH2 RPS28 IKBKB LDB3 DOK1 NUDT18 SLC16A14 MYBPC2 SH3BGRL2 HSPA4L ENDOD1 BCAT2 GSTT1 CBR4 NPM3 ALDH16A1 HPR PFAS MTMR14 CBR1 SERPINB5 TNNT3 PIGN SCYL2 MPL
HPS4 GRK6 SNRNP70 P2RX1 MPP2 EIF3G UBXN1 PLCL1 PRKAG1 TSG101 NEB IFIT1B GNA13 LSM8 NPLOC4 SPHK2 BOLA2 FYCO1 SNRPD1 NKX3-2 CSF1R FCN2 MYOM2 PGM2L1 HPSE
PGM2 GALNT1 BOLA2B MASP1 GRAP2 ACHE ITGA5 HP MBL2 RPS27 FRYL
